Organism: Mus musculus
Source: Gene Ontology annotations
Aspect: biological process
Evidence codes: IMP mutant phenotype

Genes annotated directly (1):
- Idh1 (isocitrate dehydrogenase 1 (NADP+), soluble): acts upstream of or within, IMP (regulates phospholipid catabolic process) PMID:25218477

Further genes annotated to more specific terms (8):
- Enpp7 (ectonucleotide pyrophosphatase/phosphodiesterase 7)
- Apoc1 (apolipoprotein C-I)
- Scarb1 (scavenger receptor class B, member 1)
- Pla2g6 (phospholipase A2, group VI)
- Apoc2 (apolipoprotein C2)
- Pla2g5 (phospholipase A2, group V)
- Prkcd (protein kinase C, delta)
- Ldlr (low density lipoprotein receptor)

GO term: regulation of phospholipid catabolic process
Any process that modulates the rate, frequency, or extent of phospholipid catabolism, the chemical reactions and pathways resulting in the breakdown of phospholipids, any lipid containing phosphoric acid as a mono- or diester.
Identifier: GO:0060696
Parent terms: is a regulation of lipid catabolic process; is a regulation of phospholipid metabolic process
Regulates: regulates phospholipid catabolic process
Child terms with annotated genes: regulation of phosphatidylcholine catabolic process (3); positive regulation of phospholipid catabolic process (5); regulation of sphingomyelin catabolic process (2)
